# regulation of p38MAPK cascade

Organism: Homo sapiens
Source: Harmonizome dataset GO Biological Process Annotations 2025
Set type: biological process
Association: gene-biological process associations from curated gene annotations
Measurement: association by literature curation

Any process that modulates the frequency, rate or extent of p38MAPK cascade. (Gene Ontology, GO_1900744)

Genes (36):
- AGER (advanced glycosylation end-product specific receptor)
- BMP2 (bone morphogenetic protein 2)
- BMP4 (bone morphogenetic protein 4)
- CYLD (CYLD lysine 63 deubiquitinase)
- DAB2IP (DAB2 interacting protein)
- DLG1 (discs large MAGUK scaffold protein 1)
- DSC3 (desmocollin 3)
- DSG3 (desmoglein 3)
- DUSP10 (dual specificity phosphatase 10)
- DUSP12 (dual specificity phosphatase 12)
- EZR (ezrin)
- GADD45A (growth arrest and DNA damage inducible alpha)
- GADD45B (growth arrest and DNA damage inducible beta)
- GADD45G (growth arrest and DNA damage inducible gamma)
- GDF6 (growth differentiation factor 6)
- HAND2 (heart and neural crest derivatives expressed 2)
- IL1B (interleukin 1 beta)
- LEP (leptin)
- LGALS9 (galectin 9)
- MAP3K4 (mitogen-activated protein kinase kinase kinase 4)
- MFHAS1 (multifunctional ROCO family signaling regulator 1)
- MINK1 (misshapen like kinase 1)
- PER1 (period circadian regulator 1)
- PHLPP1 (PH domain and leucine rich repeat protein phosphatase 1)
- PJA2 (praja ring finger ubiquitin ligase 2)
- PRMT1 (protein arginine methyltransferase 1)
- PTPN22 (protein tyrosine phosphatase non-receptor type 22)
- RELL1 (RELT like 1)
- RELL2 (RELT like 2)
- SASH1 (SAM and SH3 domain containing 1)
- SPHK1 (sphingosine kinase 1)
- SPI1 (Spi-1 proto-oncogene)
- STK39 (serine/threonine kinase 39)
- TREM2 (triggering receptor expressed on myeloid cells 2)
- ULK4 (unc-51 like kinase 4)
- ZC3H12A (zinc finger CCCH-type containing 12A)

Link: http://amigo.geneontology.org/amigo/term/GO:1900744
